Organism: Homo sapiens
Source: ChEA3 tissue library, prostate
Content: genes co-expressed with the factor in samples of this tissue

Co-expressed genes (300):
SIKE1, ANKRD13C, GNAI3, TYW3, ATG4C, TMED5, LRRC40, SASS6, FPGT, CAPZA1, FRRS1, LZIC, ZMYM1, PIGK, INIP, ZNF215, PDIK1L, CEPT1, MTF2, TRMT13, CENPS, HENMT1, ZFP69B, KLHL27, STXBP3,
STIL, DCLRE1B, AGL, USP1, ST7L, NRAS, ZYG11B, RUMY2, COA7, EPHX4, SLC71A1, RTKN2, RBMXL1, MIER1, SEPTIN14, DFFB, TAF13, MCOLN2, PRPF38A, CLCC1, C1orf52, HOOK1, RSBN1, CTBS, SMIM12,
TTF2, ABCD3, SLC30A7, ZMYM6, EXTL2, TMEM167B, PPP1R8, SNIP1, AUNIP, ZMPSTE24, PKN2, XKR8, PYHIN1, BTF3L4, E2F2, NDC1, EFCAB7, TRIT1, CA6, SPATA1, RTCA, ZNF530, PTPN22, TLCD4-RWDD3, GMEB1,
WDR3, CDC7, IFT25, EEIG2, SLC22A15, TMEM210, KTI12, UTP11, DDX11L9, CYB561D1, ZSCAN20, GPBP1L1, MASP2, BTF3L4P2, WARS2, KCNA3, RWDD3, ZZZ3, CCDC18, GDAP2, RP11-767N6.2, AIRIM, SSX2IP, RNF11, PARS2,
WDR47, PSRC1, CCDC163, FAM76A, GIN1, GFI1, MYCBP, ELOCP19, RP11-244H3.4, S100PBP, RP11-58A11.2, YRDC, DYNLT4, CPLANE2, CENPS-CORT, SLC35D4, IMMP1L, GPATCH3, CD101, FCRL1, RUMY1, PPIH, GLMN, HDIP1, MTF1,
NSUN4, C1orf216, RP11-182I10.2, CD160, EPB41, PIGV, RAD54L, BCAS2, GPR61, ZNF644, CD58, C1orf162, ITGB3BP, FCGR1BP, MECR, ZNF683, TSSK3, LRRC8B, OMA1, SMAP2, CCDC17, C1orf50, HMGN2P17, SLC25A33, INKA2,
RP11-345P4.6, LRIF1, GBP5, BTBD8, RPS15AP10, C1orf174, SCN1A, PNRC2, KCNA2, GTF2B, DSTNP2, TNFRSF8, OR7A5, RP11-1348G14.1, RPA2, TMA16P2, KCNAB2, RP11-334A14.2, HS2ST1, AP4B1, ZFP69, ERICH3, DDX20, RBBP4, FAF1,
RP3-476K8.4, SPAG17, SMIM1, NANP, THAP5, GPHRA, CMC2, DBT, LLNLF-173C4.2, TRNAU1AP, TOE1, PLA2G2C, APOC1P1, GPR83, AC009977.1, MDS2, MMACHC, NAP1L4P1, AK7, RP11-175P13.3, RP11-182I10.1, RPS15AP6, TSLIG1, PANK1, SVBP,
SRSF10, PAFAH2, RP11-490K7.4, CORT, RPL5P4, ALG6, RP5-864K19.6, RXYLT1, RP11-241F15.10, DPH5, DTWD2, CFAP299, PLPPR4, CIROZ, TERB2, CTRC, UBIAD1, GPATCH11, SLC1A7, PTGES3P1, HSD3BP4, C1orf210, CD53, LIN54, BMP8A,
ODCP, PRDM14, VENTXP4, CIMAP2, CAGE1, RPEP3, ARMH1, SLC2A3P2, OSCP1, DEPDC1, THEMIS2, NADK, TSEN15P2, RP11-231P20.5, AGO4, MED18, CTD-2547L16.3, KYAT3, OTUD6A, ZMYND12, UTS2, RPF1, LCK, PRDX3P2, SLC2A14,
KB-1980E6.2, CCSAP, RBP7, RP5-849H19.2, PPM1J, FOXD2, ANKRD55, FTH1P22, RP11-680E19.1, FNDC7, ANO7L1, CDKN2C, C1QTNF12, SLC16A10, FPGT-TNNI3K, RPS13P2, SGO2, TMEM221, DCDC2B, FAAHP1, MAN1A2, RP11-462B18.1, ADORA3, AKR7L, IL6R,
SF3A3, MIOX, ZNF691, NPM1P39, UQCRHL, RP11-4K3__A.3, RP4-740C4.5, GDPD2, PUSL1, TFAP2E, GPHRB, NPPA, FCRL2, PPCS, RP4-728D4.3, TLCD3B, TTC24, TRIM59, COX6CP13, SYT6, CIMIP5, ANKRD34A, RPS3AP12, MMEL1, RP5-859M6.1

Transcription factor: DR1 (down-regulator of transcription 1)
